15120971-Table2
Homo sapiens, Harmonizome dataset GeneSigDB Published Gene Signatures

Study: PMID:15120971
Link: http://genesigdb.org/genesigdb/signaturedetail.jsp?signatureId=15120971-Table2
Set type: PubMedID
Association: gene-PubMedID associations by PubMedID of publication reporting gene signature
Measurement: association by data aggregation

Genes (23):
- ADIPOQ (adiponectin, C1Q and collagen domain containing)
- ANXA3 (annexin A3)
- BAX (BCL2 associated X, apoptosis regulator)
- CCNF (cyclin F)
- CCNG1 (cyclin G1)
- CFP (complement factor properdin)
- CXCL12 (C-X-C motif chemokine ligand 12)
- F5 (coagulation factor V)
- FGFR2 (fibroblast growth factor receptor 2)
- GJA1 (gap junction protein alpha 1)
- H2AX (H2A.X variant histone)
- HINT1 (histidine triad nucleotide binding protein 1)
- HP (haptoglobin)
- KIFC1 (kinesin family member C1)
- LMO1 (LIM domain only 1)
- LPL (lipoprotein lipase)
- LYZ (lysozyme)
- NBN (nibrin)
- PHLDA3 (pleckstrin homology like domain family A member 3)
- PVT1 (Pvt1 oncogene)
- SOX18 (SRY-box transcription factor 18)
- STAT1 (signal transducer and activator of transcription 1)
- STRAP (serine/threonine kinase receptor associated protein)
